Organism: Mus musculus
Source: Rat Genome Database disease ontology annotations
Evidence codes: IAGP association of genotype and phenotype; ISO sequence orthology

Genes annotated directly (3):
- Cpox (coproporphyrinogen oxidase): IAGP from MouseDO; ISO from OMIM; ISO from ClinVar PMID:11309681; 5 more
- Ndc1 (NDC1 transmembrane nucleoporin): ISO from ClinVar PMID:25741868
- Abcb6 (ATP-binding cassette, sub-family B member 6): ISO from ClinVar PMID:25741868

Disease: hereditary coproporphyria
An autosomal dominant porphyria that is due to a deficiency of COPROPORPHYRINOGEN OXIDASE in the LIVER, the sixth enzyme in the 8-enzyme biosynthetic pathway of HEME. Clinical features include both neurological symptoms and cutaneous lesions. Patients excrete increased levels of porphyrin precursors, 5-AMINOLEVULINATE and COPROPORPHYRINS.
Identifier: DOID:13269
Synonyms: coproporphyria; coproporphyrinogen oxidase deficiency; CPO deficiency; CPOX deficiency; CPOX-related condition; CPOX-related disorders
Parent terms: is a digenic disease; is a acute porphyria; is a Hepatic Porphyrias
Child terms with annotated genes: Harderoporphyria (1)
